Organism: Mus musculus
Source: Enrichr library MGI Mammalian Phenotype Level 4 2024
Set type: genes associated with a phenotype
Resource: http://www.informatics.jax.org/

Genes (79):
Frmd5 Ncor1 Tubg1 Hfe Mecp2 Comt Tnc Snap91 Mir592 Scn1a Grn Tph2 Stx1a Tuba1a Mir501 Pogz Ywhaz Aldh2 Cadps2 Pgap4 Apba2 Qki Slc6a1 Pfn2 Atp1a3
Gria2 Rgs14 Slc6a4 Bace1 Casp6 Chrd S100a1 Vrk3 Ntrk2 Trappc9 Fmr1 Cers1 Slc1a4 Shank3 Src Cacng8 Npc1 Tsc2 Tbx1 Adra1b Gabrb3 Dgkb Npas3 Ccdc141 Son
Arhgef6 Disc1 Rogdi Slc6a7 Srgap3 Il1rapl1 ARMCX5-GPRASP2 Arhgap44 Slc4a10 Efna3 Ppp1r2 Tspan7 Wasf1 Gsg1l Uqcrc1 Mbd5 Nrxn2 Plppr5 Lrrc7 Idua Slc6a3 Cnr1 Atp13a2 Tlr3 Kif3b
Dnmt1 Foxp2 Cul3 Ehmt1

Set: Abnormal Response To Novel Object MP:0003461
